Organism: Homo sapiens
Source: MSigDB 2026.2.Hs, Human Phenotype Ontology

Members (6):
NR1H4, ATP8B1, RAI1, ABCB11, PRNP, ABCB4

Set: HP_ABNORMALITY_OF_PINEAL_PHYSIOLOGY
Abnormality of pineal physiology. A functional abnormality of the pineal gland. [HPO_CONTRIBUTOR:UToronto_htrang]
Exact source: HP:0012688
